# dendrite terminus (GO:0044292)

Organism: Mus musculus
Source: miEAA, GO Annotations indirect mature

microRNAs (9):
mmu-miR-466i-5p, mmu-miR-466f-3p, mmu-miR-329-3p, mmu-miR-466i-3p, mmu-miR-466l-5p, mmu-miR-466d-5p, mmu-miR-411-5p, mmu-miR-466k, mmu-miR-362-3p
